# amidinotransferase activity

Organism: Xenopus laevis
Source: Gene Ontology annotations
Aspect: molecular function
Evidence codes: IEA electronic annotation

Catalysis of the reversible transfer of an amidino group to an acceptor.

Genes annotated directly (2):
- gatm.L (glycine amidinotransferase (L-arginine:glycine amidinotransferase) L homeolog): enables, IEA
- gatm.S (glycine amidinotransferase (L-arginine:glycine amidinotransferase) S homeolog): enables, IEA

Identifier: GO:0015067
Synonyms: transamidinase activity
Parent terms: is a transferase activity, transferring one-carbon groups
Child terms with annotated genes: glycine amidinotransferase activity (2)
